Gene list: mir494
Species: Homo sapiens
Database: Harmonizome dataset GeneRIF Biological Term Annotations
Description: microRNA 494. microRNAs (miRNAs) are short (20-24 nt) non-coding RNAs that are involved in post-transcriptional regulation of gene expression in multicellular organisms by affecting both the stability and translation of mRNAs. miRNAs are transcribed by RNA polymerase II as part of capped and polyadenylated primary transcripts (pri-miRNAs) that can be either protein-coding or non-coding. The primary transcript is cleaved by the Drosha ribonuclease III enzyme to produce an approximately 70-nt stem-loop precursor miRNA (pre-miRNA), which is further cleaved by the cytoplasmic Dicer ribonuclease to generate the mature miRNA and antisense miRNA star (miRNA*) products. The mature miRNA is incorporated into a RNA-induced silencing complex (RISC), which recognizes target mRNAs through imperfect base pairing with the miRNA and most commonly results in translational inhibition or destabilization of the target mRNA. The RefSeq represents the predicted microRNA stem-loop. [provided by RefSeq, Sep 2009] (NCBI Entrez Gene Database, 574452)
Set type: biological term
Association: gene-biological term associations from literature-supported statements describing functions of genes
Measurement: association by literature curation

Genes (24):
- BCL2L11 (BCL2 like 11)
- CNR1 (cannabinoid receptor 1)
- CNR2 (cannabinoid receptor 2)
- CTNNB1 (catenin beta 1)
- FOXM1 (forkhead box M1)
- HIF1A (hypoxia inducible factor 1 subunit alpha)
- KIT (KIT proto-oncogene, receptor tyrosine kinase)
- MAPK1 (mitogen-activated protein kinase 1)
- MAPK3 (mitogen-activated protein kinase 3)
- MCC (MCC regulator of Wnt signaling pathway)
- MIR142 (microRNA 142)
- MIR145 (microRNA 145)
- MIR186 (microRNA 186)
- MIR223 (microRNA 223)
- MIR329-1 (microRNA 329-1)
- MIR3651 (microRNA 3651)
- MIR487B (microRNA 487b)
- MIR494 (microRNA 494)
- MIR495 (microRNA 495)
- MIR665 (microRNA 665)
- MYC (MYC proto-oncogene, bHLH transcription factor)
- PROS1 (protein S)
- SMAD4 (SMAD family member 4)
- TNF (tumor necrosis factor)
